Organism: Dictyostelium discoideum
Source: Gene Ontology annotations
Aspect: cellular component
Evidence codes: IBA biological aspect of ancestor

Genes annotated directly (2):
- fray2 (FRAY subfamily protein kinase): part of, IBA
- fray1 (FRAY subfamily protein kinase): part of, IBA

Further genes annotated to more specific terms (53):
- cdk1 (CDC2 subfamily protein kinase)
- cycH (hypothetical protein)
- DDB_G0287417 (hypothetical protein)
- DDB_G0286347 (hypothetical protein)
- csnk2b (hypothetical protein)
- DDB_G0277481 (hypothetical protein)
- pkaR (protein kinase A regulatory subunit)
- gtf2h2 (TFIIH subunit)
- gtf2h5 (transcription initiation factor IIH5)
- DDB_G0279247 (hypothetical protein)
- mnat1 (CDK-activating kinase assembly factor MAT1)
- DDB_G0272797 (CDK family protein kinase)
- pkaD (PKA family protein kinase)
- DDB_G0268010 (hypothetical protein)
- atg17 (autophagy-related protein 17)
- DDB_G0302588 (RanBP2-type zinc finger)
- DDB_G0275277 (hypothetical protein)
- cdk9-1 (CDK family protein kinase)
- DDB_G0287381 (hypothetical protein)
- cycK (hypothetical protein)
- gtf2h1 (general transcription factor IIH component)
- DDB_G0286485 (hypothetical protein)
- DDB_G0280425 (hypothetical protein)
- casK (CK2 family protein kinase)
- DDB_G0269162 (hypothetical protein)
- gtf2h4 (TFIIH subunit)
- DDB_G0292550 (CDK family protein kinase)
- pdeD (beta-lactamase domain-containing protein)
- DDB_G0278487 (CDK family protein kinase)
- cdk8 (CDK family protein kinase)
- DDB_G0288287 (DUF1649 family protein)
- DDB_G0278627 (hypothetical protein)
- pkaC (PKA family protein kinase)
- cks1 (cyclin-dependent kinases regulatory subunit)
- DDB_G0286481 (CK2 family protein kinase)
- DDB_G0295785 (cyclin-related 2 family protein)
- DDB_G0284029 (PKA family protein kinase)
- cycD (hypothetical protein)
- repD (transcription factor IIH component)
- DDB_G0285767 (hypothetical protein)
- cdk7 (CDK family protein kinase)
- pdeE (beta-lactamase domain-containing protein)
- DDB_G0274007 (CDK family protein kinase)
- repB (transcription factor IIH subunit)
- DDB_G0289007 (hypothetical protein)
- cdk5 (CDK family protein kinase)
- DDB_G0277391 (cyclin-related 2 family protein)
- cycA (hypothetical protein)
- atg1 (ULK family protein kinase)
- gtf2h3 (general transcription factor IIH, polypeptide 3)
- DDB_G0280913 (hypothetical protein)
- cycB (G2/M-specific cyclinB)
- cdk9-2 (CDK family protein kinase)

GO term: serine/threonine protein kinase complex
A protein complex which is capable of protein serine/threonine kinase activity.
Identifier: GO:1902554
Parent terms: is a protein kinase complex
Child terms with annotated genes: cyclin-dependent protein kinase holoenzyme complex (36); cAMP-dependent protein kinase complex (6); protein kinase CK2 complex (3); protein kinase 5 complex (2); carboxy-terminal domain protein kinase complex (15); Atg1/ULK1 kinase complex (6)
